Organism: Homo sapiens
Source: Harmonizome dataset PFOCR Pathway Figure Associations 2024
Set type: pathway
Association: protein-pathway associations extracted from figures in published literature
Measurement: association by literature curation

Genes (11):
EEF2 EEF2K GSK3B IRS1 MTOR OGA OGT PTEN RHEB SIRT1 TSC2

Gene list: PMC2815088__F5
Hexosamine Signaling Pathway: O-GlcNAc cycling in feast or famine (Pathway Figure Optical Character Recognition, )
Study: PMC2815088
Link: https://pfocr.wikipathways.org/figures/PMC2815088__F5.html
